Organism: Drosophila melanogaster
Source: Gene Ontology annotations
Aspect: molecular function
Evidence codes: IBA biological aspect of ancestor; IEA electronic annotation; NAS non-traceable author statement; TAS traceable author statement

Genes annotated directly (1):
- CG8128 (uncharacterized protein): enables, IBA

Genes annotated directly: enables, IEA (30):
CG9331, Men, CG1236, Gpdh3, Gpdh1, CG7848, CG6287, CG32026, Idh, Menl-2, CG9010, Idh3a, Gapdh1, Sirt2, ND-49, CtBP, Men-b, CG31673, Ndf, Parp1, Gapdh2, Sirt4, Gpdh2, CG15093, ND-51,
sgl, ND-51L1, ND-49L, Menl-1, CG31674

Shown not to apply (1):
- Adhr (Adh-related): enables, TAS PMID:8170369

Complexes and other annotated entities (1):
- Mitochondrial isocitrate dehydrogenase complex (NAD+): enables, NAS PMID:28104670

Further genes annotated to more specific terms (9):
Had1, Uxs, Dhpr, Sirt6, Sirt1, Sirt7, AIF, Mtpalpha, Had2

GO term: NAD binding
Binding to nicotinamide adenine dinucleotide, a coenzyme involved in many redox and biosynthetic reactions; binding may be to either the oxidized form, NAD+, or the reduced form, NADH.
Identifier: GO:0051287
Synonyms: nicotinamide adenine dinucleotide binding
Parent terms: is a adenyl nucleotide binding
Child terms with annotated genes: NAD+ binding (9); NADH binding (2)
